lipopolysaccharide transport (GO:0015920)
Rattus norvegicus, miEAA, GO Annotations indirect mature

microRNAs (3):
rno-miR-125a-3p rno-miR-125a-5p rno-miR-455-5p
